Htra2
Mus musculus, miEAA, NPInter mature

microRNAs (7):
- mmu-miR-378a-3p
- mmu-miR-3099-3p
- mmu-miR-1958
- mmu-miR-22-3p
- mmu-miR-500-3p
- mmu-miR-470-3p
- mmu-miR-1982-3p
